Organism: Homo sapiens
Source: miEAA, TransmiR Transcription factors precursor

microRNAs (6):
hsa-mir-19a, hsa-mir-19b-1, hsa-mir-18a, hsa-mir-17, hsa-mir-20a, hsa-mir-92a-1

microRNA set: CCND1
